Gene list: PMC5993681-mmc4.xlsx-Tabelle1-Metacore Analysis Of SRF Binding Targets SRF
Species: Homo sapiens
Database: Enrichr library Rummagene transcription factors
Study: PMC5993681
Set type: gene sets mined from supplementary tables of open-access papers
Resource: https://rummagene.com/

Genes (411):
DMPK, DNAJB1, MYL9, EMP1, ULBP3, ACTR3, GRK5, IGF2, ZYX, SP1, ZC3H12A, CKM, MYL2, IL17RB, SNAPC1, PFKFB3, ENAH, DNAL4, CELF2, FIBIN, CAP1, KAT5, CASQ2, ELF3, SACK1F,
GABPB2, LPP, CCN1, EDN1, B4GALNT1, HIPK1, BOK, GTF2H5, PAWR, RNF5, MGAT4C, IL4, HOXC6, TRAF4, CNN1, TCF7, MYH14, MTRF1, MYH11, BPTF, LCP2, TNNC1, APOD, PFN1, ZNF644,
ZFP36, FHL1, SEPHS2, SMTN, MYL3, SREBF2, NR4A2, HEY2, MYH3, GBP2, GALNT3, SERPINH1, BDKRB1, ARHGDIG, RAF1, PKP2, BARX2, HOXB7, BICC1, PURB, CFTR, R3HCC1, TYW2, SND1, TAGLN,
GADD45G, SNX2, GCKR, MCL1, ULBP2, KCNK1, MYH7, PMCH, SBDS, CPVL, NDUFS5, NUMB, DLGAP5, GBP1, CLHC1, TSPAN13, MTIF3, DES, COG3, ITGA5, PLN, SLC40A1, GTF2F1, RCAN1, JUNB,
TUBB4B, CD3E, UROD, POU2AF1, ADGRE1, HTRA1, EGR3, CYP2B6, ERRFI1, ASB5, NR1H2, TMEM184C, MYH15, GIN1, MRGPRF, OFD1, MRRF, PLEKHG2, TET1, MCAM, CDH20, TFAP2B, INS, ACTA2, DICER1,
SMN1, NLGN2, MYH8, CNN2, IGF1, CTNNBIP1, ACTG2, KCNMB1, IL2RA, MAP4K4, ATP2A2, FOSB, STX12, MED19, KIAA0319L, ESR2, FGFR3, ETV1, NPPA, SMYD1, TRAPPC2, ACTB, SF3B6, ITM2B, AVPI1,
OR8B8, MIDEAS, HSPA1B, LMCD1, GPC4, PMCHL2, ARC, WDR1, NKX2-5, EGR1, LEF1, GPR183, CACNA1E, JMJD1C, PCNP, EEF1B2, RIMKLA, TAF1L, MOB3C, FHL2, WWTR1, MYH2, CORO1A, UBXN10, MYH1,
MAT1A, MYH13, SMARCAL1, HES6, SLC9A1, BCL2, SLITRK3, FGF10, GTF2F2, ITGA1, HOXB5, HSPG2, PTCH1, ABRA, BABAM1, TPM1, MAP2K6, GABARAPL2, EPB42, VAV3, DMD, MYL4, ALG10, APOE, ELL2,
ZNF880, NR4A1, THBS1, PDGFRA, RAB11B, MICU2, CASP1, ROGDI, CDH11, CA3, PTGES3L-AARSD1, DLD, KRT17, TAF5, MRPS23, SERPINB12, CD248, DUSP6, MYH6, TJP1, HSPB7, ADM, KAT6B, LY9, LMO3,
RRAD, CYB5A, PTHLH, SMAD3, TGFB2, LSP1, CCDC80, VPS45, PMCHL1, FCMR, OAS2, CALD1, SPNS3, KLF6, MTMR6, BIN1, UBALD1, PLAC8, BMP10, SLC8A1, PMP22, MYOD1, M6PR, DYRK4, MYH4,
SVIL, NPAS4, REC8, ELL, RAI2, ING4, ACOT9, IQGAP2, BBS7, PIGF, FOS, ACTA1, TLN1, P2RX1, SHKBP1, COL1A1, CYLD, PIWIL1, ITGB1, GBP3, NFATC4, TBC1D10B, MYH10, CCL8, MYLK,
CASQ1, BGN, NEMP1, DUSP2, NCOA7, ITFG2, FSCN1, ATF3, ELF5, IRF8, CRISP2, CTSA, PTMS, KLHL20, PDCL3, FOXJ3, AKAP12, IRAG1, TBP, SLC15A2, IRF3, ARHGDIB, VCL, FLNC, OR14J1,
PURA, MAPKBP1, GDNF, ACAA2, SLC2A1, LATS1, HDAC5, PDLIM2, OR10A5, GATA4, COL1A2, TAF1, LCMT2, FLNA, ACTG1, MEIS1, ALG10B, AARSD1, ACTN1, MYO1E, LCP1, PDLIM5, GPATCH4, KRR1, MYOCD,
ZNF408, FILIP1L, ICAM1, PTGER4, NLRP1, VIL1, TRMT10A, NRP1, EGR2, TTLL5, NFYB, INTS9, IMPACT, ZSWIM4, SNAI1, CCNB1IP1, AQR, SORBS1, CFL2, RASAL3, CCDC174, DSTN, PAM16, TLE4, RPL32,
RPL24, FOSL1, CRK, UBE2S, LDB2, ITGB1BP2, TGM1, INPP5B, OR10A2, DTNA, SDC2, OR10T2, ULBP1, HNF1B, CD48, SCAP, PTGS2, OR8D4, ECH1, KLHDC9, CSRP1, AOC3, TRIP6, TXNIP, GLIPR1,
MYH9, TGFB1I1, GRK6, TPM2, ALPK2, RSU1, IER2, TAGAP, CAPZA3, RING1, TRPC6, GOLPH3L, E2F5, CFL1, TUFT1, SMN2, FXN, NPPB, FAM32A, LRRC10, PPARG, RND3, SPATA19, CPT1B, IPO4,
ELK1, PHYHIP, PTER, ANXA10, ACTC1, EIF2B2, PARN, CCN2, TAF12, LMOD1, SDC4
